positive regulation of phospholipase C-activating G protein-coupled receptor signaling pathway
Canis lupus familiaris, Gene Ontology annotations

Any process that activates or increases the frequency, rate or extent of phospholipase C-activating G protein-coupled receptor signaling pathway.

Identifier: GO:1900738
Synonyms: activation of G protein signaling, coupled to IP3 second messenger (phospholipase C activating); activation of G protein signalling, coupled to IP3 second messenger (phospholipase C activating); activation of G-protein coupled receptor signaling pathway coupled to IP3 second messenger; activation of G-protein signaling, coupled to IP3 second messenger (phospholipase C activating); activation of G-protein signalling, coupled to IP3 second messenger (phospholipase C activating); activation of PLC-activating GPCR signaling pathway
Parent terms: is a positive regulation of G protein-coupled receptor signaling pathway; is a regulation of phospholipase C-activating G protein-coupled receptor signaling pathway
Regulates: positively regulates phospholipase C-activating G protein-coupled receptor signaling pathway
Aspect: biological process
Evidence codes: IEA electronic annotation; ISS sequence or structural similarity

Genes annotated directly (4):
- F2 (coagulation factor II, thrombin): involved in, IEA
- GRP (gastrin releasing peptide): involved in, ISS; IEA
- PKD2 (polycystin 2, transient receptor potential cation channel): involved in, IEA
- RGS2 (regulator of G protein signaling 2): involved in, IEA
